# cardiolipin dehydrogenase (NAD+) activity

Organism: Drosophila melanogaster
Source: Gene Ontology annotations
Aspect: molecular function
Evidence codes: IDA direct assay

Catalysis of the reaction: a cardiolipin + NAD+ = a diphosphatidylglycerone + NADH + H+.

Genes annotated directly (1):
- sni (sniffer): enables, IDA PMID:26338420

Identifier: GO:0160241
Parent terms: is a oxidoreductase activity, acting on the CH-OH group of donors, NAD or NADP as acceptor
